regulation of meiotic cell cycle process involved in oocyte maturation
Gallus gallus, Gene Ontology annotations

Any process that modulates the frequency, rate or extent of meiotic cell cycle process involved in oocyte maturation.

Identifier: GO:1903538
Parent terms: is a regulation of cell cycle process; is a regulation of reproductive process
Regulates: regulates meiotic cell cycle process involved in oocyte maturation
Aspect: biological process
Evidence codes: IEA electronic annotation

Genes annotated directly (1):
- YTHDF2 (YTH domain family, member 2): involved in, IEA
